Disease: panuveitis
Species: Rattus norvegicus
Database: Alliance of Genome Resources disease annotations
Description: An uveitis that is characterized by inflammation of all layers of the uvea (middle layer) of the eye, which includes the iris, ciliary body, and choroid.
Identifier: DOID:12030
Synonyms: diffuse uveitis
Parent terms: is a uveitis
Child terms with annotated genes: sympathetic ophthalmia (2); posterior uveitis (20); anterior uveitis (92)
Evidence codes: IEA electronic annotation; IEP expression pattern

Associated genes (3):
- Cfh (complement factor H): implicated via orthology, IEA based on CFH (Hsa)
- Il10 (interleukin 10): implicated via orthology, IEA based on IL10 (Hsa)
- Ifng (interferon gamma): marker, IEP PMID:9797675

Further genes annotated to more specific terms (92):
Slc11a1, Il1b, Il17a, RT1-A2, Mmp9, Ccl2, RT1-Bb, RT1-CE11, Cd59b, Tlr3, Proz, Cyp1a1, Tgfb1, Cfb, Ace, C3, Edn1, Il18, Cpb2, Il4, Serpinf1, Ikbkg, Cat, Nos3, F5,
Tnfrsf1a, Il6, RT1-CE14, Vegfa, Irf8, Il21r, RT1-DMb, Fut2, RT1-CE2, RT1-M10-ps4, Sod1, RT1-B, Vim, RT1-M2, Il1rn, RT1-CE16, Ccr1, C2, Ccr5, RT1-Db2, Thbd, Adipoq, Ccl12, Vwf, Cd40lg,
H2-m10.6l, Akr1b1, Nat1, RT1-DMa, Ctla4, Il23r, RT1-Db1, Stat3, Fcgr3a, Nos2, Itgam, Icam1, Tlr2, Mir155, Abcb1b, Fas, Mbl2, Itga2, Il1a, Tlr4, Vdr, Serpine1, Pon1, Nat3, Ccl5,
Nod2, Il2, Hmox1, Mmp2, RT1-A1, Abcb1a, Ccl3, Ccr2, Crp, Nat2, Dhcr7, RT1-CE1, Col2a1, Tnf, RT1-S3, Stat4, Ptpn22
